Gene set: danthron CTD 00000135
Species: Homo sapiens
Database: Enrichr library DSigDB
Set type: genes related to a drug: targets, kinase assay hits, perturbation signatures and literature links
Resource: http://tanlab.ucdenver.edu/DSigDB/DSigDBv1.0/

Genes (33):
AHR, AIFM1, ALB, ATF6, BAX, BCL2, BCL2L1, BID, BIRC2, BIRC3, BIRC5, CASP1, CASP3, CASP8, CASP9, CYCS, DDIT3, DIABLO, EHMT2, ENDOG, ESR1, FAS, FASLG, HPGD, HSPA5,
MCL1, NFE2L2, NLRP1, NLRP3, SOD1, SOD2, TNFSF10, XIAP
